Organism: Homo sapiens
Source: miEAA, miRPathDB GO Biological process mature

microRNAs (1):
hsa-miR-34a-5p

microRNA set: arginine catabolic process
